Relations of Homo sapiens TIMM17B in MSigDB transcription factor motif sets, through Pathway Commons

TIMM17B has its expression controlled by SP1.